Organism: Homo sapiens
Source: Enrichr library Rummagene kinases
Set type: gene sets mined from supplementary tables of open-access papers
Resource: https://rummagene.com/

Genes (37):
- RPAP1 (RNA polymerase II associated protein 1)
- MBD3L3 (methyl-CpG binding domain protein 3 like 3)
- ARPC4 (actin related protein 2/3 complex subunit 4)
- STX2 (syntaxin 2)
- WDR35 (WD repeat domain 35)
- MBD3L2B (methyl-CpG binding domain protein 3 like 2B)
- MIB2 (MIB E3 ubiquitin protein ligase 2)
- MBD3L4 (methyl-CpG binding domain protein 3 like 4)
- RHOF (ras homolog family member F, filopodia associated)
- RABL2A (RAB, member of RAS oncogene family like 2A)
- GRAP (GRB2 related adaptor protein)
- CPEB2 (cytoplasmic polyadenylation element binding protein 2)
- RABL2B (RAB, member of RAS oncogene family like 2B)
- LRFN2 (leucine rich repeat and fibronectin type III domain containing 2)
- KLC4 (kinesin light chain 4)
- RALBP1 (ralA binding protein 1)
- PIM1 (Pim-1 proto-oncogene, serine/threonine kinase)
- RSF1 (remodeling and spacing factor 1)
- NUDT13 (nudix hydrolase 13)
- CAVIN2 (caveolae associated protein 2)
- RAB1C (RAB1C, member RAS oncogene family (pseudogene))
- SLC38A4 (solute carrier family 38 member 4)
- DHPS (deoxyhypusine synthase)
- PRKD2 (protein kinase D2)
- GRAPL (GRB2 related adaptor protein like)
- RAB1B (RAB1B, member RAS oncogene family)
- USP16 (ubiquitin specific peptidase 16)
- PSMG2 (proteasome assembly chaperone 2)
- UBQLN1 (ubiquilin 1)
- PRUNE2 (prune homolog 2 with BCH domain)
- KLHL29 (kelch like family member 29)
- MBD3L2 (methyl-CpG binding domain protein 3 like 2)
- ELK3 (ETS transcription factor ELK3)
- NAA10 (N-alpha-acetyltransferase 10, NatA catalytic subunit)
- PSMB2 (proteasome 20S subunit beta 2)
- MBD3L5 (methyl-CpG binding domain protein 3 like 5)
- SCAF1 (SR-related CTD associated factor 1)

Set: PMC10243915-uxad037 Suppl Supplementary Table s1a.pdf-98-EIF2AK4 EIF2AK4
Study: PMC10243915
